Organism: Homo sapiens
Source: Probes & Drugs

Targets (38):
- ABCB11 (ATP binding cassette subfamily B member 11): biochemical pActivity 4.28
- ADRA1A (adrenoceptor alpha 1A): biochemical pActivity 5.3
- AGTR2 (angiotensin II receptor type 2): biochemical pActivity 4.07
- AKR1B10 (aldo-keto reductase family 1 member B10): biochemical pActivity 5.72
- AKR1C3 (aldo-keto reductase family 1 member C3): biochemical pActivity 5.58
- ALB (albumin): biochemical pActivity 5.61
- ASIC3 (acid sensing ion channel subunit 3): blocker; biochemical pActivity 4.0
- BLM (BLM RecQ like helicase): biochemical pActivity 8.6
- CACNA1C (calcium voltage-gated channel subunit alpha1 C): cellular pActivity 4.89
- CAMK2A (calcium/calmodulin dependent protein kinase II alpha): biochemical pActivity 5.29
- CXCL8 (C-X-C motif chemokine ligand 8): biochemical pActivity 8.1
- CXCR1 (C-X-C motif chemokine receptor 1): cellular pActivity 7.92
- CYP2C9 (cytochrome P450 family 2 subfamily C member 9): biochemical pActivity 5.45
- CYP3A4 (cytochrome P450 family 3 subfamily A member 4): biochemical pActivity 5.05
- FABP1 (fatty acid binding protein 1): biochemical pActivity 4.97
- FABP2 (fatty acid binding protein 2): biochemical pActivity 4.06
- FBXO3 (F-box protein 3): biochemical pActivity 4.7
- FTL (ferritin light chain): biochemical pActivity 4.45
- GAA (alpha glucosidase): biochemical pActivity 4.25
- HIF1A (hypoxia inducible factor 1 subunit alpha): biochemical pActivity 4.9
- MT-CO2 (mitochondrially encoded cytochrome c oxidase II): cellular pActivity 5.0
- NFO: biochemical pActivity 5.2
- NR1H4 (nuclear receptor subfamily 1 group H member 4): biochemical pActivity 4.75
- NR1I3 (nuclear receptor subfamily 1 group I member 3): biochemical pActivity 4.64
- PPARG (peroxisome proliferator activated receptor gamma): antagonist; biochemical pActivity 6.2
- PTGS1 (prostaglandin-endoperoxide synthase 1): inhibitor; biochemical pActivity 7.92; cellular pActivity 7.89
- PTGS2 (prostaglandin-endoperoxide synthase 2): inhibitor; biochemical pActivity 7.7; cellular pActivity 7.3
- SLC22A6 (solute carrier family 22 member 6): cellular pActivity 5.4
- SLC36A1 (solute carrier family 36 member 1): inhibitor
- TRPA1 (transient receptor potential cation channel subfamily A member 1): cellular pActivity 4.22
- TRPM3 (transient receptor potential cation channel subfamily M member 3): blocker; biochemical pActivity 5.2
- TSHR (thyroid stimulating hormone receptor): biochemical pActivity 4.8
- TTR (transthyretin): biochemical pActivity 6.0
- UGT1A1 (UDP glucuronosyltransferase family 1 member A1): biochemical pActivity 4.28
- UGT1A10 (UDP glucuronosyltransferase family 1 member A10): biochemical pActivity 4.55
- UGT1A6 (UDP glucuronosyltransferase family 1 member A6): biochemical pActivity 4.64
- UGT1A7 (UDP glucuronosyltransferase family 1 member A7): biochemical pActivity 4.72
- UGT1A9 (UDP glucuronosyltransferase family 1 member A9): biochemical pActivity 4.96

Compound: DICLOFENAC
